Transcription factor: CHD4 (chromodomain helicase DNA binding protein 4) (part 2 of 2)
Species: Homo sapiens
Database: TFLink, small- and large-scale evidence

Targets, continued:
ALKBH7, ZBTB7A, CEP43, SSH2, RPS19, KIAA0930, TFRC, PPP2R1A, CEACAM19, SLU7, PPP1R18, NTAQ1, MRPL34, INTS14, MTERF1, PM20D2, CSNK1G3, ATF4, LOC400499, FYN, EEF1A2, DDX41, ZCCHC2, NAPRT, RPH3AL,
CTNNB1, TIPRL, CRACD, BRAT1, HLA-DMA, PKD2L2, PARVB, GATA2, SPTBN4, SETD1A, ZBTB26, GRK4, SF3A2, IGSF10, MYBBP1A, VPS53, TRIO, RPS27, FXR1, CACNA1G, FXYD5, ST3GAL5, NASP, PPP2R5C, SCGB2A1,
INKA2, ZBTB35, ZNF554, BCL2L13, RBPJ, EPB41L4A, LRRC27, TMCO1, PCGF1, MAPKBP1, RAC1, RRAS2, SPG11, TRAK1, THUMPD1, SDC4, TCF4, DPEP1, FLYWCH1, UBE2L6, HOMER3, SINHCAF, C6orf62, TMEM60, ATF3,
MUL1, KAT8, TAS1R1, USP54, ABCC1, EDAR, EIF1AD, OR51E1, EEPD1, SLC25A19, ADAM10, CHML, PUSL1, PHF13, HSPA4L, BYSL, ARID3C, RPL12, IL10RA, ATP8B2, PTRH2, KLF4, MARCO, CNTN2, SPIRE1,
RNPEPL1, CCDC191, MTOR, MZT1, NCOA5, PABPC1, CSK, ZFAND5, LSM14B, TSC22D4, NPLOC4, LACTBL1, PLA2G6, NLRC5, OLFML3, LYPLA1, TAP1, CREB3L3, CAND2, PPP4R3B, ZNF675, HSD17B11, NRM, NRXN2, KPNA4,
MRPL39, RPL35A, CCNI, BUB1, GADD45B, FAM13C, POR, YJU2B, PTPN1, PSD4, KCNA10, PRR12, ASB3, AREG, NAA20, ACSL4, BRF1, SLC6A19, RPS20, STRIP1, SORBS3, CCDC81, HIPK3, UBE2F-SCLY, PRXL2C,
KSR2, PKMYT1, RANBP9, CUL4B, NUP85, GAPDHS, SARS2, PLCD3, AP4M1, MAZ, SMIM3, H1-6, DUSP9, IGF2R, H2BC11, VKORC1, SCAF8, LMNA, VCP, SPHK2, R3HDM4, PDLIM7, RASL11A, ID2, SRSF11,
GALNS, AK2, BICC1, KIAA1755, TNNI3K, PRSS27, CLPB, FTO, TIMM23, BAX, ZNF485, TRUB2, NEU1, TENT4A, PPP3CA, HNRNPM, TMTC3, RGL2, MMP11, EXOC1, CD3D, RNF217, TRIT1, PIGL, MAML3,
CTBP1, ZNF653, CACUL1, GINS2, TMBIM4, ITPRIPL2, MACROH2A1, MAGEA11, CNST, SACK1G, NAP1L1, ZNF639, RICTOR, LRRC45, PLPP2, GPRC5A, FBXO34, CNTN6, MPV17L2, EGR1, RHOBTB1, ATL1, DNALI1, VPS41, TRAPPC2,
CLDN4, DCAF7, BRD2, SNX22, CYTH2, MRPS15, SPTBN2, RPAP1, ALDOC, DIS3L, OGA, STING1, CACNA1A, KLHL23, ANKRD63, POLR3B, PRKCB, NEMP1, GPHRA, EVI5L, SGCA, ZNF414, GSS, ATP5PD, INPP5E,
PPP1R13L, SRP9, TSR1, MFAP2, CYREN, FOXK1, MRPL22, HBZ, CASP4, ADM, GRPR, EIF5B, ZDHHC1, ACTN4, GPSM2, MARCHF8, DAPK2, SLC25A36, PRDM1, SPAG9, P2RX6, EFEMP2, KLF6, GAB2, FBXL18,
TMEM256-PLSCR3, ZNF217, MAGI2, ZBED5, MYO15A, SLTM, TRPM6, USP37, PELI3, CLN3, TBC1D4, NANOS3, SEC16B, SERINC4, MTBP, DAZAP2, AMOT, MT2A, CLCC1, MTMR14, PBX1, CCT5, SLC25A6, POLR2B, IL18R1,
CIMAP1A, MTRES1, SRGN, HDGFL3, CNKSR3, IGF2BP3, ACAP3, PTGDR2, SKIC2, ZBTB43, SMARCE1, THBS3, NADK, SLC25A37, SLC26A1, UBE2R2, FAM193B, RAB8A, PSMD14, GALNT15, UCKL1, ZGPAT, LAMA4, MEGF6, SEH1L,
WIPI2, TMEM151B, CSNK1E, ELMOD2, GABPB2, DGKD, CYRIB, TMEM63B, SRPRB, PXN, DCAF16, PHF19, LCA5, TGM7, PEBP1, MYCL, AQR, SPINDOC, EXOC3, VWDE, SQSTM1, CHP2, HEATR1, A4GALT, SLC4A11,
MRPS31, SLC39A13, CCDC117, MED15, ILK, RHBDD1, ATP6V0E1, IL31RA, SPIN3, CXXC5, ICMT, OSBPL9, PGBD2, CUEDC1, ARHGEF39, UFC1, MCM10, CLHC1, TNNI3, KIAA0586, PC, TGM2, MMS19, GEMIN4, SDC2,
SLC43A1, MUC6, SH3GL1, UNKL, EAPP, NSRP1, MTF2, MYRF, RAB11A, DNASE2, PROCA1, EFHD2, CAMTA2, PRKAG1, NPC1, POC1B, USP1, USPL1, DBN1, PDLIM4, FGFR4, PTP4A1, TIFA, SCIN, DIP2C-AS1,
SSR3, TRIM26, ATRAID, DVL3, RIPK1, PSME2, LMLN, GCLM, AMHR2, TMED4, FBF1, PIEZO2, ZCCHC8, CCNL1, TKT, SPAG7, TCEA2, MRPL13, FARP2, PEPD, AASDHPPT, ZBTB37, SCYL3, SYT17, SGSH,
PLAGL1, TMEM242, RACGAP1, APTX, SNX8, EXOG, JMJD4, SIDT2, ARL2-SNX15, MINDY2, ARL4A, HERC4, TBPL1, ADCY9, TMEM221, CALHM5, SLCO2B1, GPR180, GLYATL1, MEF2C, C1orf226, SSU72, HNF1A, TYW1, DRC8,
NIPSNAP2, CLN8, ZNF496, ANPEP, TNFRSF10A, PUS7, ILF3, IKZF5, ZNF691, IVNS1ABP, NDRG3, MAFK, AKNA, MRPL48, PRORP, TMEM222, SEC62, ODAD1, PKLR, EVA1B, PCBD1, TOP3B, TMEM101, RUSF1, PRPF6,
CTPS2, HBG2, ATG16L1, ESPL1, CSNK2A1, H2AC25, PIGG, ARHGAP28, MRGPRX1, CNOT11, ABTB2, CCDC102A, ATP2B3, CCDC71, CCNI2, OCIAD1, TCEAL4, SH2D5, NDUFAF1, ATG16L2, NPEPL1, TTL, MEAF6, PARP12, HOXB6,
LZIC, ZFTRAF1, HINT3, LRRC8E, NINJ1, DVL2, RNF187, LYSMD1, RBM47, MBOAT7, WDR26, TSHZ1, CABLES2, BCAR1, SLC25A23, MYOZ1, DTD1, MSANTD3, TMEM51, ABR, RPS26, JMJD1C, TPM2, KHK, DNMT3A,
ANAPC16, MBD4, KCTD13, PIM3, CENPT, JRKL, ASF1A, OCEL1, IL6R, MBD3L1, CANT1, PDE6G, CEP95, PFKFB3, MAP1LC3B2, FIZ1, METRN, CHD7, CYB5R4, UBE2T, TMTC1, ZSCAN9, HES4, RTKN, SBNO2,
BANP, BMERB1, GOLGA8B, NUTM1, NNT, GPR160, ETS2, ATXN1L, KCTD10, CCDC47, AMPH, MEPCE, BRAP, KIAA1614, SLC8B1, EIF3L, PPP1R26, DND1, DAZAP1, HM13, H3-3A, ICAM3, PRKAA1, WDR77, ARHGAP40,
CDC20, SNX2, KDM5C, FXYD7, CLK2, RXRA, ST3GAL1, CARNS1, ZBTB17, ZNF710, SGMS1, NPRL3, CCDC136, EME1, ANKRD13A, TFPT, CHKA, PRIMPOL, DCAF11, GNAL, GGA2, ZBTB3, SNRNP200, RRM2B, FGF5,
AP3B1, PTDSS2, ELF1, ARL6IP1, METTL1, NICOL1, C6orf89, DHRS9, HMGXB4, PABPC4, L3HYPDH, CTSZ, CACNB3, KLHDC8B, SLC22A4, PSMD9, DDIT4, MYEOV, CDC14B, WIZ, CLSTN1, RGL1, HPS6, RTN4, KCNS3,
EIF3F, SEC63, POLR1H, ZFP36L1, XKR9, SLC45A3, GPANK1, EFNA1, STX10, CLMN, WAC, VTI1B, GBA1, PTK6, ARL2BP, TRAPPC3, INSIG1, ZNF839, PAXBP1, DNAAF10, C15orf62, TIPIN, NDUFS7, COL28A1, ID1,
ANKRD18B, TALDO1, FAM117B, PRDX1, PRSS23, AMPD2, GALT, C8G, FGF13, TYMP, VSTM4, ZSCAN10, TNNT2, SMG9, LARS1, SLC4A1, MAP3K10, FOXL1, DGCR2, DNTTIP1, PDXDC1, TSPO, GSTA4, TNFRSF21, PCDH9,
LRRC32, MISP3, GDE1, EPHX1, FBXW8, SH3PXD2B, CD24, SIN3B, ZNF502, VASP, QKI, SLC30A7, ALG10B, CBFB, YARS1, LRRC28, ZCCHC10, TBX19, LIMS1, DNAJC2, RGS9, AXDND1, BLOC1S5-TXNDC5, BCL2L11, SOCS3,
KCNN4, EIF2AK1, SDCBP2, VEGFA, LRP8, PRDM15, CAMK1, AP2A1, ZNF714, PTGDS, NQO1, LDLR, RPS15, TMEM219, NXF1, SLC24A1, ZNF33B, HMG20B, ERBB2, SRF, SMOC1, LARS2, KRT7, TAF12, FRMD8,
STXBP4, FAM222A, PIGR, LIPC, CEP19, TSSK2, GTF2B, TFB2M, ABCA2, ELAVL1, HMCN1, PTGES2, FZD1, AURKB, SMG7, SBK2, H2AC4, HNRNPLL, ZSCAN30, KLHL35, CTR9, BBC3, CD55, KCNN3, MED14,
PKP4, KLHDC9, SRSF3, THAP3, TMEM161A, YBX3, RFTN1, NRDE2, PI4K2A, ATP13A4, MAP2K6, ZNF480, PDE8A, LTBP3, ATN1, NUP62, MAST1, CBARP, CREM, TRIM16, PUS10, ARHGEF10, PNN, MPDU1, TMEM87B,
TFAP4, IL12RB1, RHCE, SPA17, VAV3, UBE4A, BATF2, ZNF35, COX17, SMARCD2, NLE1, PDE7A, TMEM259, CCDC91, MRPL38, OXNAD1, MAST3, SLC41A1, C19orf44, PIGC, CSRNP3, PGPEP1, GRIN2C, HYCC2, HYAL3,
CD151, OSBPL8, ZNF438, EXD2, TLE6, CERS6, SFXN4, TMPRSS4, LARP4, STAT6, RALGAPA1, GNGT2, TMEM44, LTV1, PLIN5, AXL, RANBP3, GAPDH, ST7, SELENOM, DGCR8, JUND, FSIP1, TXN2, COX14,
COL1A1, BCL6B, SIAH2, ZNF343, KRABD1, CTCF, PSMA5, TYRO3, ZNF789, ISCA2, HSPA1B, SMIM26, DGKQ, BMAL1, NAT1, EML2, MANSC1, KIAA1586, MAPK1IP1L, RALBP1, CRTAP, SUSD3, POLR2D, ANKRD39, ZNF696,
CRLS1, RPH3A, SIGMAR1, ACLY, ARVCF, TRAPPC9, UBA52, NOMO1, COX5A, EXTL2, RASA1, MAPK11, RGSL1, PGLYRP4, EML3, TRAF6, SRGAP3, RCAN3, CAP2, SKIL, EPB41L2, ABCC8, CEBPE, RPUSD1, PAFAH2,
SLC6A6, ZBTB21, ZC3H15, TRIP4, BEND6, CLBA1, SNX10, SLC9B1, NDUFS5, NFKBID, CDC42BPG, SIL1, CHAF1A, SYCE2, PARN, PRR14, INHA, SLC44A4, BBS10, KMT5A, DPP9, DLGAP1, GPR6, ARHGEF16, USP7,
SNX15, ZNF341, TMEM267, CRAMP1, PLA2G4B, INTS8, HMGN3, TSEN54, SSH1, TNNT1, SP5, SNAI3, GRIN3B, ACIN1, CREBL2, RAD51C, SLC40A1, HOXB3, FASTKD5, PTPN12, LATS2, ANKRD46, FAAP20, ARMC7, IFITM3,
CRTC2, ADIPOR2, TVP23B, PRDM11, EPB41L5, MACF1, KBTBD3, SH3BP2, BRPF3, FAM135A, LSM5, FASTKD3, SEC24A, AP3D1, BOLL, NLRP1, DDIAS, FKBP15, MYO9B, TMEM253, ACVR1, MKLN1, ERG, FNDC3B, SERPINB9,
KATNB1, PPWD1, CRK, TMEM69, HERC1, SCHIP1, CATSPERG, DNM1, OFD1, NDUFAF5, CCT2, SAMD4B, AP2M1, CAP1, SENP8, NAV2, GRK6, LAMTOR3, CASKIN2, ULK3, C6orf120, PRRC2C, PRPH, ERF, CDC73,
MARK2, ASCC1, CPT2, CHST15, POU2F1, CERS5, DHODH, NT5DC3, TRAPPC11, UTP11, RABL3, GTF2H4, MAPK9, RAB4B, LRSAM1, MAN1B1, AADAT, RAP1GDS1, METTL22, ULBP3, ATP5PF, C11orf21, VPS36, DDX18, PTPN4,
ANKRD36, SNX9, ATP6AP1, NOL4L, MPHOSPH9, ADAMTSL5, RNF19A, DCPH1, RMC1, WDR13, DNAJC4, SYPL1, CHAMP1, CCDC159, MDH2, LFNG, CSTF2T, SELENON, ARHGDIA, ZHX1-C8orf76, GBGT1, IRAK1, HPN, CUL4A, CAPN12,
U2AF2, SLC51A, HTRA1, GAL3ST1, SPDL1, GET3, ZKSCAN2, PLAU, JRK, SGCE, ZNF600, CCT6B, RPL26, D2HGDH, SCO2, RAB3IL1, TRAPPC4, LIG3, TMEM120A, TOGARAM2, PSPH, GTPBP6, BMAL2, MYC, SLC12A8,
FMN1, PSRC1, PHGDH, ZBED8L, NCAPG2, COMMD9, KDM1A, MATR3, PSMA7, TMEM9B, FGFRL1, DRGX, DGAT1, KIFC3, RETSAT, VPS16, SRBD1, CGN, MTCL1, HOXC6, KIFC1, TMEM64, ASMTL, IDH2, CSNK1A1,
TMC8, POLR2A, SPOCD1, NCF4, ANAPC2, NDE1, CTTN, DGAT2, RNF31, FAM89A, P4HA2, ACADM, BKGD, TSPAN31, SGSM3, ZFP90, TGIF1, TMEM248, RNF38, BBS4, STAU2, IGLV3-1, SYCP2, ZNF706, EXOC4,
PMVK, CHMP2A, E2F6, ERVK3-1, PPM1B, LY6E, HEMK2, TRAF5, FAM53C, BLOC1S5, CAPS2, MYO1C, CASP10, HSPG2, GDPD4, TMEM8B, TICRR, TTF1, CNIH3, H6PD, HMGB1, PRSS16, PPP1R8, ZNF507, S100A11,
NFE2L1, RPP40, NDC1, TIGD7, PNKD, LENEP, SEC22C, THAP6, TLCD4-RWDD3, CORO1C, CA11, TOMM40, BIVM, MPG, TMEM158, GPR17, FAM117A, CAV2, DMAC2, EIF5A2, LYL1, PSMC2, SELENOF, BEST4, ATP1A1,
KPTN, CHCHD6, CDC42SE1, SMAD7, LSP1, AGPS, NOX4, ZCCHC4, CTSL, TIGD5, ZNF284, CD63, PIGB, TRAPPC5, SLC27A3, ELP1, SSR1, TMC4, U2AF1L4, YAF2, RNGTT, HOMER1, DLEC1, CTDSP1, COL17A1,
DLAT, INO80E, CPNE1, ZNF605, DAO, SREBF2, RAD18, MED23, LRRC75B, RPL10, DGCR6L, NSFL1C, DRC9, STAR, TRADD, DNAAF4, LUC7L2, ZNF200, CPEB1, TRIM45, CALD1, DPP7, SFPQ, TRBV24-1, ARHGAP24,
TMEM192, USP3, SUPT4H1, RPS6KB1, ASPSCR1, WDR46, IL1RAP, RECK, KLF13, SLX4IP, OAZ1, SNX4, HROB, NTMT1, DOCK7, MAG, THUMPD3, PTK7, GMPPA, HACD3, GBE1, KLF5, CKMT2, GART, ETF1,
CHERP, REEP6, PDIA2, GPC6, ARL2, DTWD2, GNB2, CBX6, ZNF831, CELF3, OR52N4, CLDND2, PRKAG2, CBX4, HBM, AQP1, ZNHIT2, HIBCH, RPL13A, TOX4, SRRM2, DBP, TBC1D7, GLG1, NLRP6,
EI24, IFT172, ARMC2, FAM220A, TLCD4, SEPTIN2, MRPL12, SPATS2, ZGLP1, REPIN1, MRPL16, YAP1, TEX10, ARHGAP10, IDUA, ZNF570, STK38L, MRPL21, NEK11, NAB2, MAPK14, PHLDB1, CCL24, RPL9, PGS1,
ZFP36L2, STAG3, DLGAP4, RSPH14, ANKS1B, EBI3, ATAD2, NDUFB2, EXOSC3, NLN, TULP4, USP42, ZNF490, KLHL26, ANXA2R, H2BC13, CCND3, ITGB3BP, TFB1M, MRRF, KIAA1191, NRSN2, CXADR, HID1, EMC2,
ZNF426, IGLV2-23, MSTO1, TINF2, C11orf24, FEM1B, RNF149, GPR108, EXPH5, ZFAND4, PIGP, TOR1B, H2AC11, ADISSP, MMP15, PPP6C, CD70, C1QBP, RIOX1, REX1BD, DDIT3, SP1, MAN2A2, DRAP1, CAB39L,
SPACA3, LSM10, DRAXIN, ANKRD52, AGO2, LY96, ROCK1, SPRED2, DUSP7, ANXA3, CLIC1, CHCHD5, ZFYVE16, SLC2A8, CPT1A, HEATR3, LIMD2, MIP, GLIPR1L2, CCND2, CEP70, TARS1, SEL1L, HAGHL, HMGN4,
AARS2, PSD, SMARCC2, AUNIP, GADD45GIP1, RPUSD4, SLC26A4, SSBP2, RGS19, CENPBD1P, ZC3H4, P3H2, SPAG5, PLCL2, CZIB, CYB5D2, ZNF205, CYP2R1, CHCT1, VILL, TBC1D19, PIGW, CCL27, TIMM22, AGK,
USP22, LRP6, ZBTB38, PTP4A2, ZCCHC24, KDM2B, FBXO5, F8, GFPT2, CCAR1, WDR31, ZNF180, GOLM2, STX6, RPS6KA4, GSE1, CFB, SIAH1, AK1, NR2F2, ZBTB34, CHAC1, C1orf35, PITPNB, PGD,
ZNF442, MTIF2, ZNF282, SPECC1L, SLC25A44, LETMD1, TOR3A, TENT4B, TTI2, SNPH, ZNF280D, PLEKHF1, DEF8, SCAMP4, PECAM1, GNB5, ATP8B3, MORN1, BMF, DHX16, TUT1, CDKN3, ING3, NDUFC1, RNF121,
RPL6, GOLGA5, DTNB, WHRN, PAGR1, ARRB1, RSBN1L, CALM2, RPL7A, DALRD3, TZMP1, GNAI3, INPP5B, C15orf40, LPGAT1, PPIL6, OR51A2, AGAP3, AHI1, DPF1, EZR, NOL8, DNAJC17, IL40, FAT1,
FTCDNL1, SLC25A20, MEIOC, COMMD6, SRRM1, VMP1, NUDT1, COA3, RPL28, ATP6V1E1, MAP3K6, TTBK2, RPL29, CPVL, ATP6V1C1, LONRF3, RABEPK, SPIRE2, AANAT, PRMT1, TNFAIP1, ANG, ARHGEF37, COA6, PDHA1,
SPAG8, RBKS, TRIM47, PLD1, BSDC1, ZC3H12A, LRRC41, DDX31, CFAP68, PRKAR1B, PREX1, ALG3, ATOX1, FOXD2, POFUT3, SPOP, STAM2, SCN1A, PUS7L, CAMK2D, KIF16B, TMOD1, TIA1, RPL22L1, THEM4,
TXNDC11, RNF112, DCAF8, ERO1A, UBE2V2, BANF1, TTC3, SESN2, MRC1, RAB11FIP3, GPR107, SCAMP2, SETD2, QTGAL, WNT11, SMNDC1, SLC38A5, ARK2N, ZNF224, ANKLE2, ERGIC3, ARMC3, SPAG16, ABHD4, MCF2L2,
PCSK7, ANKRD10, KDSR, KHDRBS3, NFIB, ENDOG, MYCBPAP, SMCO4, FAM53A, APOO, SLC30A6, HMGB3, ZKSCAN8, CHD2, SEC61G, ATP7B, PHTF1, INTS6L, CGGBP1, BCKDK, AFDN, UNK, RYR3, SCRN1, SLC67A1-AS,
ZZEF1, MCUB, HSPA1L, ITGB2, CMTM4, FBXW11, CCSER2, RBM25, HTD2, IFT22, COL11A1, ZFYVE19, EP400, BCCIP, AAMP, HDAC5, CIITA, SOS1, C11orf68, PYGM, ICE2, PRRC1, CCDC88A, GLIS2, RBBP4,
COA1, DYNLT1, MTA1, IRF2BP1, CTNNAL1, HAVCR1, FANCG, TAF1D, DPM1, RER1, SHANK2, KANSL3, TBCD, HES1, PLEKHA3, FGD5, NCEH1, GALNT4, SGSM1, SEC14L3, DDX5, NFATC3, VMA22, CIRBP, PGAP4,
TLCD1, TRPV6, MACC1, MISFA, ABHD17A, RHBDF1, NUDCD1, AIG1, MPHOSPH8, TIMM10, RIN2, PIGN, PRSS56, CYP4F3, ARHGEF1, HMGCS2, PARK7, ERCC1, NAIF1, ABI1, ZSCAN5A, SCLY, THBS1, SSH3, TTC22,
ATP4A, EFCAB7, TRAPPC2B, CLCNKB, RCC1, HPS1, ITGA3, WDR27, ZNF862, GPX4, RAB11FIP1, GATC, MTA3, LYRM1, ATP6V0D2, ACAD10, RBAK, MIF4GD, LONRF1, SUFU, NCOA1, TBATA, AKR1A1, SLC27A4, MOCOS,
CTHRC1, PFKP, TNPO1, ADRM1, NOCT, CREBBP, POLD2, ZNF77, GBA2, RABL6, AMD1, PAK4, COXFA4L2, TNPO3, NUP50, PRKACB, NOM1, DNAJC7, RABGGTB, EHD1, SERAC1, GMCL1, SMCO1, TIMM9, CYGB,
PPID, GIPC1, CLCN2, PIEZO1, VAC14, ATG13, NID1, ZDHHC24, KIF3C, SMYD3, EXOSC9, SEMA4C, B9D2, NAPA, SAR1B, RMDN2, SLC49A3, SLA, ABCC3, MIB1, TUBA4A, SLC27A5, KDM7A, KDM5A, PGBD3,
SYVN1, RIMOC1, ZNRF1, SH3BP1, PSMG2, MTDH, PLEKHG4, EXOC7, TMEM123, MFSD12, PPP6R3, BPGM, SLMAP, ZNF263, DPP4, S100A4, ZNF425, SOX6, SREBF1, SCML1, ZNF644, DPAGT1, IFT46, SPATS2L, RPS7,
CDH24, SEMA6C, GSPT1, IGLV9-49, CENPU, HPS4, PBX2, RALYL, PDK3, HIBADH, TBCCD1, C14orf93, ZNF517, KRT18, INTS12, EPRS1, RPLP0, ATAT1, GIN1, ACAP1, SGTB, PTTG1IP, SDCCAG8, UPF3A, RND1,
COL6A1, IREB2, TMEM139, PHYHIP, TMEM140, ZC3H12D, VCL, MCM7, USB1, ZNF385C, GRHL2, FBXO2, UNC13A, ANKEF1, ECM2, SHROOM1, SPHK1, CCDC88B, MICAL2, RNF5, NDUFA3, EEF1A1, UFL1, HYCC1, ODAD4,
CIRSR, TOR4A, WNK1, TPR, ERLEC1, ELL, PIK3IP1, ACBD4, IPO11, ZFP14, RPS4X, TERF2, HAUS4, FOLR2, TAOK3, SRP14, HEPH, MAOA, GRK2, INO80C, SMC2, IFITM1, SERPINH1, HPGD, ELOF1,
PPAT, SLC41A2, ZNF514, UBAP2L, SMAD5, IRF3, GPATCH1, LAMA5, LPCAT1, CSF2, PGGT1B, VAT1, MMP17, ZNF638, ZNF708, CDC5L, SLC38A6, STXBP1, PFAS, FCSK, NEMF, UQCRH, TM9SF3, ITGB4, GPBP1L1,
CCNY, ADHFE1, FBXO30, TCF3, HEATR5A, ZNF142, CDK1, KCNMB3, LIG1, HNRNPH1, LIN54, DEUP1, QTRT1, QTRT2, TET2, MCC, HLA-DOB, SH3GLB2, POLB, CFDP1, DCUN1D4, PRRX1, RBM17, IL33R, PCNP,
DOCK6, KCTD21, DDX54, STK4, CCNG2, DENND3, UBE2H, BCAR3, FBRSL1, PCDH1, FAM174C, SPG21, THRAP3, PHOSPHO2, ZNF100, PEX16, SRSF4, SYNGR3, PIK3R1, RHBDL1, E4F1, PPP1R9B, VANGL1, MDN1, KLHL13,
AGPAT2, NUDT19, CABIN1, CNN1, ECI2, WDR64, CDAN1, FEZ2, KANSL1L, PRIM2, TOLLIP, NKAPD1, CNKSR2, ZNF621, NSMF, SAMD7, BCAS4, CYB5B, RELA, SSBP3, LTBP1, SLC35B1, KSR1, PMM1, TMCO4,
UBE2E3, UFSP1, ECT2, SLC17A7, LEPROTL1, UBA7, ZDHHC20, CCR7, SMTN, GRAMD1C, SLC35D1, VPS35, SPEF2, ZNF12, EXD3, MYO6, MAP4, ARMC5, PITPNA, GORASP2, MPP3, RASGEF1C, PRKRA, BLMH, DNAJB4,
SMARCD3, CCL25, CIDEC, UBA5, TTLL6, SF3A3, TCEA1, CD2BP2, YKT6, ZNF582, PTPRCAP, PCLO, BET1L, EPHB4, ADAT1, TRIB3, EDARADD, SCRN2, IFT20, SLC37A2, ZNF410, CCNG1, ZBTB5, LANCL2, ZNF764,
SLC9A5, SLC25A1, LRRIQ1, CHRNA5, UCK1, DDN, DUSP1, RTF2, GOLGA7, SP2, KDF1, ACTR1A, PGAP2, TRAFD1, CIPC, LIMA1, UQCR10, RFX1, RBM23, CISD2, ZFAT, GLB1, AHSG, DNPH1, TTYH3,
LILRB1, TM9SF4, AHSP, SCAMP1, PSMG1, CHEK2, RAB25, ATOH8, SOAT1, CHTF18, ARL6IP4, NOLC1, FOXO1, BIRC6, TMEM59, ASPG, TMEM127, RABEP2, E2F3, GZF1, CRYZL1, IRF6, PIK3C2B, POP7, CCDC43,
SPATA24, TMEM116, HAUS7, UBE2D3, ACACA, TAFA4, SACM1L, TSPAN1, GPRIN2, SLC25A40, DTNA, KANSL2, OSGIN1, ZNF551, PACS1, JAML, DEK, PRPSAP2, UBR3, CHD4, MORF4L2, TICAM2, USP40, ANTKMT, SF3A1,
PCNT, LTBP2, LAMTOR2, TAF5, HDHD3, HARS1, PDLIM2, STRADA, UNC93B1, TDRD3, FBXW5, WAS, LCN10, SLC39A8, GPRIN1, NDUFB3, ASAH1, ARID3A, PLK5, TDRKH, KRT16, OR1S2, C3orf80, SPPL3, GADD45A,
NPL, FBXL5, C12orf76, WASL, COX7A2, USP6NL, PFDN6, WFDC3, GK5, TULP1, NCOA6, PIH1D1, LRRC34, NCOA2, LAMC3, GCLC, ASPH, HECTD3, PJVK, DDA1, PITPNC1, UBC, HIPK1, MTRF1L, GLIS1,
LCN6, TUBB4A, NDUFAF4, TMEM14B, ZNF688, SCARB1, TARBP1, HSD17B6, SET, SOCS7, CCDC22, EIF3E, ATG4C, CAMSAP1, ENTREP3, CHFR, RAPGEF3, RABEP1, PJA2, DAB2, ANGEL2, NT5C1A, BLTP3A, ZER1, CEACAM16,
TGFB1I1, DEPDC1B, KAAG1, NSMCE2, ADCY4, IL17RD, TMEM175, IRX3, WASHC4, PDP2, CCT3, TMEM74B, CCR1, SYNGR2, RASAL1, SNED1, IL5, ELK3, RNF111, SUPT3H, TUBGCP3, ITPA, SH3KBP1, SLC12A4, C2orf72,
MED18, BNIP2, RPL18, GIPR, LILRA2, IL27RA, PTCH1, NSD1, RGS2, ZNF660, TMC6, ZNF260, CYB561A3, MTHFD1L, CFAP276, MAGT1, BCL7B, NFE2L2, BCL6, DHX30, PHLDA1, PRR7, MAGED2, RBM38, EIF1,
TRIM22, SGK2, C5AR1, SCAF1, WDR87, ZNF37A, PLRG1, RIT1, OSBPL6, POGZ, IFNAR1, PRAM1, LY86, KLHDC3, CC2D2B, MAD2L1BP, H4C1, IFT38, STPG2, CROCC, NF1, CLK3, IL4R, HNRNPUL1, TIPARP,
OSBPL7, TECR, ARHGEF3, PTK2B, PPP1R1A, SYK, RAD23B, ZNF655, WASF2, ORAI2, IL6, ASDURF, UBA2, ABHD2, SLC22A5, MYO9A, TOP1, PRPF31, LRCH3, ZNF10, NR2F1, KIF3B, ANKRD34A, RPL39L, ARFGEF2,
SLC4A1AP, SLC44A1, RBM34, PRRT4, DOT1L, TCAIM, ARFGAP1, PHOSPHO1, GPI, MPC2, CCDC194, MIR9-1HG, DPY19L3, CAMSAP2, JAGN1, PRDX3, CSPP1, SMIM24, TAF5L, FRAT2, PRAME, CARD6, FNIP2, LCA5L, CLP1,
CASTOR1, KANSL1, HMGCR, TRABD, PCM1, TEC, COG1, ALDOA, C8orf74, RUNX2, ADK, TNNT3, STXBP3, GNS, DPH5, ALDH16A1, APBB3, EPHA2, PPP3CB, PLXNA2, RBM12B, PFDN4, SLC35A4, UTP15, SEMA4B,
MIDEAS, MAFG, KMT2A, CCNDBP1, SMG8, TP53BP1, GLRA2, DET1, NFIX, IRAK4, PSMB3, CDK5RAP1, CHST10, FBXO22, TMEM35B, TARDBP, TBL3, CREB3L2, KARS1, RAB1A, FPR2, CALR, POM121, BAIAP2, MANBA,
SCAP, CFAP119, SKP1, FAM193A, ZBTB42, CFD, HDHD5, RBM33, CCL26, SLC46A1, WTAP, C1QL4, ACSM3, SLC35A3, KLHL33, CLTCL1, ATP23, ROBO1, BMS1, PALMD, HNRNPH3, SLC5A5, CFAP251, SNAP29, GTF2F1,
CLTA, BPHL, ERG28, PPP6R2, CCDC90B, IQGAP2, CT62, PCYOX1, ZNF707, TARS2, QSOX1, BCL3, FBXL17, RADIL, C12orf57, FMC1, AARS1, ITGA6, CYBC1, DYRK2, PPP1R9A, SLC25A11, COPA, DOLPP1, PWWP3A,
CPQ, PKN1, CHLSN, ZNF250, SPATA2L, TNNC1, NFATC2, SPG7, RPS10, TCP11, VAMP2, HDAC11, RBX1, IRF9, TRIM14, GNRH2, SYF2, EML1, OTX1, CDT1, B4GALT4, CTSB, UQCC1, TPT1, WDR72,
MSI2, PRCP, XKR8, ZNF799, PRRT2, EME2, TCTN3, TRIM6, CS, LIMCH1, MSMO1, NUTF2, PRKCSH, CREBZF, ACVRL1, FAM131A, FBXW9, NUSAP1, RHOBTB3, VTA1, MYLK, NHERF2, PRSS50, TNIK, CCDC106,
BMPR1B, ZNF512B, FAM13A, CASD1, PIK3CD, DDAH2, DPP3, MARCHF9, PNPLA7, ANKRD1, ADCY7, LPAR2, CCDC71L, C19orf73, RACK1, ANKRA2, TMEM154, NKIRAS2, TMEM256, CALM3, PPFIA3, MBNL1, TRIP12, LIMD1, FASTKD4,
SMPD2, SH2B3, MEMO1, SFI1, ENKD1, CYCS, EPC2, NCK1, ABLIM2, CDH1, EXTL3, ARHGAP18, ECE1, PITHD1, GPR15, SLC19A2, ZFP64, TOR1AIP1, TAF1A, ELOVL6, ZNF385B, USP8, BTBD2, BIRC3, ZNF843,
ZC3H8, URM1, PDZD2, SHFL, ARHGEF6, ASB7, SRP54, ARAF, ADH7, TRNP1, AMZ1, UBL4A, PPP2CB, PI16, TSLIG3B, ITPR3, CIAO3, CCER2, LRP1, TRAF3, SNX25, CAMKK1, FANCC, CALCOCO2, IL4I1,
PIP4P2, HOXC10, CDK7, RPS27A, OIP5, MPP1, MDH1, KLHDC10, LRP10, PIM1, TBX6, SMURF2, MDC1, EXOC8, RPS6KA2, LEMD1, MROH6, TMEM105, ERMARD, TNFSF10, UPP1, RAN, SIPA1L3, TESK2, METTL9,
GABBR1, ACVR2A, SAMD3, ZSCAN25, GPHN, EFHC1, TMEM145, ADAMTSL4, PNPLA2, FASN, PTPRH, BRD3, OGDH, CLEC16A, SLC26A8, TRAJ34, TMEM217, CEP104, TOM1, MYL5, TRIP10, RO60, SAR1A, PRKAR2B, TBL1XR1,
PTPRR, ZNF213, ZBED11, TEX261, SCCPDH, ACBD6, MELTF, DMKN, BTN3A2, PAICS, RNPEP, RAB12, MAST4, INTS2, LZTS3, IKBKE, DSTYK, MTHFSD, ZNF700, C11orf52, IFI6, SPNS1, CEP152, NUP93, MLST8,
LDLRAP1, RARRES1, CES2, AGRN, MESD, FAM3C, SLC38A8, AKR1D1, FAM194C, RIC8A, MRPL45, OPA3, NSMAF, EPOR, TMEM97, NAA10, HERC6, FAM133B, CARD19, HAPLN3, PEMT, CDK9, H2BC4, USP32, CTCFL,
IGHMBP2, ELOVL1, SMO, TIMP1, EIF2A, CHN2, ZNF322, RPGRIP1L, CITED2, ZKSCAN4, ICAM1, XRCC5, RPS27L, SETD6, GP2, UBXN10, SMG5, NCOR1, DEPDC1, SEMA6B, NAV1, MRFAP1L1, PIBF1, DTL, MBOAT2,
PSMF1, ARAP1, IGSF3, UTRN, MOK, RNF213, EBAG9, CD83, ZNF491, CACNA1F, KEAP1, PDK4, CDK17, AQP2, RPS12, RNF43, DNAJC11, CD2AP, VPS33A, RHBG, CRYGS, TMEM52, ARFGEF1, GINM1, CEP78,
ESD, UBP1, SYCP2L, NUS1, ZFPM2, VIPAS39, GOLPH3, GOT1L1, ESRRA, MTERF3, CYP2B6, AKR1B1, B4GALT7, MINDY1, ARPC4-TTLL3, MEIS3, UBE3B, TUT4, STOML2, ZP3, MECR, AIFM3, HP1BP3, RNF216, LTN1,
ARL5A, PKM, GNAI2, HOXC5, ZNF397, CAPNS1, HDIP1, PCOLCE, DERL1, KICS2, ZFAND1, GRIPAP1, ANK2, CNOT6L, SETDB1, UNC13D, PFN1, SULT2B1, APRT, RPL30, CLIP4, TEX9, ZNF609, CCDC24, FUT8,
SCAF11, RAB2A, TMEM43, IL38, RMND1, BRIX1, FOXK2, SCNM1, RPL17-C18orf32, MT-CO1, ZNF689, RNF24, HDAC7, ATP5F1A, SH2B1, PTMS, UPF1, SPSB3, C1orf174, RIGI, HAT1, VPS13B, ZRANB3, TRMT2A, GALNT12,
CCL2, TBC1D8, TBC1D24, PDCD2L, TAF10, SPRTN, WDPCP, ABCA5, LNPEP, OSBPL2, SLC35B4, WNT2B, MGAT4A, OGG1, EIF4G3, ABCC5, HAPSTR1, RPL19, ATG10, TYROBP, C19orf47, MVB12A, HIF3A, CCNT1, DNMT1,
CCDC9, EVL, RFX2, SLC39A4, COMMD2, VAMP4, DCBLD1, NCOR2, GLUD1, KIAA1549, ACTB, ANAPC15, RNF44, ZFP41, ZCWPW1, CNTD1, PDE2A, LNX2, REXO5, EMC4, CD37, EPS8L1, FOXN3, CCDC12, FTL,
AMPD3, FIRRM, MICB, WDR43, TMEM100, PYURF, DCTPP1, GPCPD1, SLC6A4, RPL37A, STMN3, ATP2A3, LTO1, RNF220, CSNK1D, WDR81, HIVEP2, RGL3, POLDIP3, RPS25, CLPP, GRAP2, FCHSD2, ITGB5, CHCHD7,
JARID2, CCDC171, UEVLD, HSPB1, IFT140, DLG1, IL1R1, DNAJA3, PABPC4L, SCAMP5, KLHL22, COA4, MUTYH, SUPT7L, DYNLRB1, UBE2Q1, PRDX2, BBS2, FBXO21, FIS1, TLE4, TM4SF5, PCBP2, MAT1A, KDM3B,
SH3BGR, PPP3R1, TMED1, ZNF70, DHRS11, DELE1, PHF14, ELAVL3, PCNA, PSMG3, RAI1, INTS11, ZNF19, ORAI1, NALF1, CCDC174, ARHGAP27, ALDH3B1, PIGQ, ANKRD28, MGAT3, POLR2K, ZNF697, PLBD2, NOL11,
SCO1, PPP6R1, PPP1R12C, RABAC1, TFE3, BHLHE40, DMGDH, SMN1, SH2B2, ACOX1, PRKCQ, CAMK2N1, RASGRP2, MPZL1, UBE4B, ATOSB, CCDC125, DST, NPDC1, MRPL40, COASY, TAGLN, ZNF76, OSBPL5, CR1L,
TMEM63A, CHCHD3, ABCD4, GNPNAT1, STARD3NL, ADSS2, ADGRG1, BIN1, ORC1, LARP1, GSTCD, B4GAT1, DDX1, EIF4A2, ARID3B, SOX5, LRRC59, MOSPD3, MATN3, USP47, MVD, DDX46, KLHL8, NME4, ODR4,
BRI3, YIF1B, GOT2, DCTN4, VPS37D, FEM1A, VNN2, MRPL18, PCGF5, NANS, CLDN7, ANTXR2, ALPK1, ENOX2, SPINT2, CACNG8, ZNF611, TLN1, WDR5B, ADCK2, CASP9, FBLIM1, KIF1B, CORO7, RABGGTA,
XRCC2, ZPR1, JADE2, ZBED4, TMEM79, BCKDHB, C2orf68, PPP4C, CTNNA1, CHIT1, AHCY, TUBGCP5, TIGD6, PRRT3, EFNA2, GARNL3, MECOM, PRB2, DDRGK1, CYB561D2, MPZL2, PLK3, SNX16, AP3M2, B3GNT3,
TMEM38A, CFAP61, TSC1, MAPRE1, CNDP2, ISCU
